Transcription factor: OBP1 (AT3G50410)
Organism: Arabidopsis thaliana
Source: AGRIS AtRegNet (part 3 of 6)

DAP-seq targets, PMID 27203113, continued:
AT5G61445, AT5G63370, CYCA3;4, AT5G38840, AT5G20060, RGL2, AT5G24620, NAC052, emb2726, MIR405a, AT3G59620, CIP1, CYCA1;2, UBA1A, AT4G08820, CLE11, AT5G37160, AT1G07100, AT4G20930, AT1G26680, AT5G23027, AT3G54120, AT2G29320, DME, AT5G08520,
AT2G27229, AT1G22910, AT4G19510, AT4G00070, AT1G51745, AT5G27925, AT3G50010, GIS, AT5G24060, FAR5, AT2G39805, AT1G70340, CDKD1;1, AT3G28820, tny, AT4G10655, AT1G36060, AT4G26680, AT1G47390, GC5, WOX4, AT1G14040, DGK6, CZF1, MEE15,
AT1G54120, CP31B, GCR1, AT5G28892, AT1G64910, AT1G63300, LCR3, AT5G35207, AT5G65305, FAB1, AT2G37480, AT1G27860, AT1G07220, RL2, AT5G55856, AT5G53742, emb1974, AT2G22730, AT5G16720, AT4G21890, AT4G31290, AT2G03934, MIR862, AT1G68390, SQE6,
FKD1, BOR1, AT2G14160, AT3G09405, AT3G21600, AT4G09462, AT2G05715, AT5G38600, AT4G08096, AAE3, AT3G18470, AT1G07200, MYB47, TLP3, AT5G35608, IRX1, CRY1, AT4G23910, PDF2, AT5G57480, AT5G39090, AT4G11190, AT4G06521, AT1G08165, AT5G48660,
AT5G55720, RABH1e, AT5G19750, PPI1, AT1G67900, FMO GS-OX4, AT5G10110, AT1G66760, AT2G47970, AT1G25520, AT1G55470, AT4G36270, AT5G64790, XTH6, ACP2, AT5G10350, MFP1, AT5G39600, CHR17, AT3G19390, AT5G13560, AT3G17155, AT2G06875, CYP79A3P, AT3G48180,
AT1G01080, AT5G01960, UBC17, AT5G20165, KCO2, BGAL2, AT5G54780, AT1G22600, AT3G30841, AT1G19840, CDS5, GID1A, AT1G35570, MYB68, AT5G05220, scpl35, AT5G17470, AT2G37520, AT5G25500, PFA-DSP3, AT3G21950, AT3G45443, AT4G07031, AT2G17610, AT2G22930,
AT5G35657, AT1G67623, AGAL2, NUFIP, AT1G52630, ALDH2B7, AGD5, AT3G03580, AT3G60800, AT3G17365, AT5G07890, IQD5, AT1G07470, AT2G29770, AT5G07940, AT5G65495, NMD3, AT3G26550, AT1G70270, AT2G05985, AT3G56760, AT4G02200, NRPA2, GDPD5, AT1G31380,
IDH-IV, AT1G34740, AT5G02520, CHR38, AT5G60630, NUDT12, AT2G14190, AT4G36590, AT2G44798, AT5G43570, SLO2, MUR1, AT4G24231, AT5G28927, TRM8, PAP20, AT2G19960, AT2G14060, AT4G33980, ABCG4, AT3G63050, IRE1-1, AT4G15620, AT1G27040, AT3G30280,
AT5G36200, AT5G28910, UMAMIT45, AT1G59885, AT5G33365, AT4G00200, PSBP-1, DELTA-VPE, MS5, AT5G05180, MIS12, MYB73, HAOX2, AT1G47910, AT1G07710, AT1G18740, FLP, AT1G32920, AT3G05940, AT1G14210, AT1G79640, HTB2, AT1G45332, ENGase85A, AT1G68140,
AT4G29490, AT5G51880, TBL16, BBC1, AT2G19180, THA1, ACO1, MYB97, PLC4, AT5G10946, AT3G11380, TT10, FTSZ2-1, AT3G45480, KCO3, AT2G15030, PHT3;3, AT3G13950, AT2G13500, AT2G19850, ALE2, MYB109, ABF3, LDOX, AT3G50620,
AT5G53410, AGL34, AT5G63620, AT5G19480, AT1G48170, AT5G09430, MIR169f, GUT1, AT5G42670, AT2G27750, AT1G52110, ATL9, ROL5, AT1G22882, AT3G23270, PPI2, AT1G11915, AT5G14995, AT3G25570, AT2G17723, AT1G77780, CPC, AT2G45460, AT5G19900, AT2G37290,
AT1G11940, AT5G55980, AT4G08076, AT5G18490, EXPA13, AUG7, RLP46, AT1G18720, SRS6, AT1G54440, ATXR6, CYP81D5, AT5G50290, ATCHX1, AT1G25460, SUS6, CYP71B32, TMKL1, AT5G16360, AT5G12460, AT1G32090, AT5G38300, AT5G04730, MIR157b, AT1G48090,
AT5G19120, AT5G24000, AMSH1, AT1G05085, AT3G10190, AT5G24250, AT5G11340, GT-1, AT3G57010, AT1G28310, AT1G51050, AT4G27880, AT1G19130, AT1G61390, AT2G40250, KAN3, AT5G47160, AT4G02465, AT3G25233, FIB4, AT1G24212, AT1G77680, PUM11, AT1G70949, AT2G46780,
AT4G27740, SWEET7, cwINV6, AT1G77040, AT1G33440, AT1G53210, MSH6, PP2-A15, AT3G16800, AT1G72600, LCR36, SIEL, AT2G34355, AHBP-1B, AT2G23680, OSB3, AT1G70970, AT5G28260, AT2G43320, AT5G01150, AT1G67640, AT5G01250, AT3G19515, LAX2, CYP715A1,
AT1G08440, MINE1, AT3G52285, AT2G37435, bZIP3, AT5G65180, TIM9, AT5G18710, XIJ, AT4G36840, CDC48B, AT4G18900, EMB1241, UBC23, AT5G09720, NAP12, AT1G22700, ILA, MYB107, RS2Z33, AT4G00890, ERS, AT3G01175, AT3G10460, AT4G06658,
AT5G65440, AT3G28611, AT2G03630, GolS6, CM1, CHR8, AT3G52120, AT2G21080, AT3G50030, TOC34, AT5G53750, AT1G47340, AT2G07090, EBS3, BAT1, ACR7, AT1G79240, THO5, AT1G30860, SEX1, AT3G18180, AT4G17780, KUP9, AT3G22160, AFB3,
MYB15, AT1G78180, AT2G15045, AT5G24180, AT3G08030, AT2G04100, AT4G39600, AT2G13060, AT5G07650, AT4G32475, AT5G12310, AT1G77405, CLE6, AT1G21140, AT4G14370, AT5G59840, AT4G16380, AT2G04210, LOG5, eIFiso4G2, MIR405d, AT3G10750, AT5G44550, BLI, AT1G68380,
AT5G08240, AT3G22150, AT3G26616, PGP10, AT4G33900, PYL1, AT5G36240, AT5G66370, AT1G29660, AT3G43358, HKL1, UGT78D3, AT4G14305, AT4G17240, AT4G39810, AT2G01440, BBX19, AT5G59000, AT4G08345, AT1G71110, AT1G34660, AT1G77570, AT4G07540, AT4G04940, AT2G05540,
AT4G32930, MIR169k, CRK28, AT3G58660, FPF1, AT1G29810, scpl28, LFR, AT4G03063, RR5, AT4G06538, SOS4, AT5G42635, EFE, LCR15, TIM44-1, GTE7, AT2G43795, AT1G63420, AT3G29769, MBF1C, AT3G43315, Pol{lambda}, AT5G41401, PI4K GAMMA 7,
IAA32, RBL14, AT3G06180, AT1G78200, AT4G02733, AT2G36440, AT2G22145, AT2G32020, AT1G70780, AT3G59070, AT4G09160, AT3G16350, AT1G04770, PLC5, AT1G67365, AT1G29740, GSL10, NUDT10, AT2G36570, AT3G61390, AT4G07515, AT4G19590, AT2G24880, ECHIA, AT1G58130,
GSTF10, AT2G30984, AT5G45730, ASE3, AT3G16780, AT2G40500, AT4G10530, PRR1, AT5G09450, TET6, UBC22, TRH1, AT2G39710, WRKY25, HSFB3, UMAMIT4, AT1G60095, AT1G11950, IDD5, MIF3, CYP705A25, AT1G43666, AT5G65920, AT5G19257, AT3G44960,
AT2G41890, AT5G06730, AT1G72700, AT3G29300, AT1G04890, AT2G18850, AT2G20613, AT1G49490, ATU2AF65A, MIR160b, AST56, IPS1, AT5G27705, AT4G39952, BEE1, PRP40A, AT3G28200, AT3G56510, AT1G64180, AT5G67000, AT5G02440, AT1G23030, AT5G56240, AT2G07742, AT4G29480,
BGLU41, SIG2, AT3G04020, LYM2, AT1G51570, AT4G15590, NAP1;1, UMAMIT24, SKS1, AT1G63730, AT5G25050, AT4G21170, RGA1, AT3G24518, WRKY8, AT5G01881, P5CS1, PAO5, AT3G26040, AT4G36530, ARI2, AT1G72960, EXPA6, ATRAD17, AT4G19410,
AT5G58370, AT3G25727, HCF244, AT1G67950, CaS, AT2G10420, GBF6, PEN1, SIB2, AT1G21420, AT5G44720, AT2G48075, BLH6, AT5G11460, AT4G17940, AT5G55560, AT1G68580, AT2G17115, DML1, AT5G55210, AT2G07270, ZFP7, CESA9, TBL35, AT4G22250,
AT3G01350, AT2G33320, CKA1, AT2G42480, AT5G64816, AT2G01460, LEC2, AT1G16040, AT2G07521, RMI1, AT2G13460, RLP51, AT4G16748, AT4G15240, RD22, AT2G24834, AT5G43745, AT2G06230, CRR2, ABCB3, ST4A, UMAMIT16-psi, AT3G15090, AT5G50050, AT1G69680,
AT3G12590, MOB1-like, emb2394, AT5G18005, AT1G02228, CYCD6;1, AT1G64730, LIN2, CYCB2;2, AT2G27240, AT2G34186, AT2G25120, ERD6, emb1997, AT4G29070, AT2G27130, PHT1;1, AT4G35820, GATA15, AT1G43300, IQD25, AT4G14746, AT1G30640, AT1G30290, AT5G32470,
AT5G04500, TCP10, HCF164, AT5G23170, AT3G01472, AT3G26850, AREB3, AT3G27883, AT1G58602, AT3G52660, AT1G35370, SAD2, ABCG21, AT5G03640, HMA5, AT4G24710, AT1G80810, JAZ11, AT1G68570, FLN2, AT1G60120, AT3G16270, AT3G12870, AT5G22340, AT5G09390,
AT2G41980, AT4G34975, AT2G36090, AT1G73600, AT1G21326, IBR5, PCFS4, UBP13, Fes1A, AT1G20800, AT1G80690, PI, NAC011, AMY1, MIR399a, ORP4C, AT5G57126, DHNAT1, DRP3A, TBL9, AT1G38140, CDKB1;1, PGM, bZIP42, AT3G09980,
ZIGA4, AT4G08280, AGC1.7, FBH4, AT3G45851, AT2G03822, DES-1-LIKE, AT2G39360, AT2G45340, AT1G17390, AT1G69580, CRK2, AT1G62270, AT2G12670, AT1G24575, AT1G56460, AT5G23590, AT2G35345, PAP10, AT2G02880, AT4G10890, AT4G14230, AT1G32700, AT1G47570, CHX24,
AT5G25290, AT5G24600, UBC8, AT5G65860, AT1G65150, AT5G37360, MYB56, PRL1, AT5G40300, ML1, UVH6, AT5G24870, ATH13, GATA27, AT5G45500, AT5G33360, AT4G18422, AT5G26622, AT4G17080, AT2G43700, AT1G22100, PRL, RHL41, AT3G07090, EGL3,
AT3G46610, AT4G04960, AT4G04730, PEN3, HAI1, AT3G44610, AT5G49800, AT3G06340, ASG4, SRD2, AT4G33140, AT1G28090, WVD2, AT1G51645, AT1G05370, AT4G06608, AT1G27752, AT4G08160, AT3G29105, AT5G17750, TOPII, CYC1BAT, TTL1, EDA40, PSY1R,
AT3G61160, AT3G46430, AT5G42930, AT1G58242, TGA9, AT5G63710, AT1G11572, AT3G07280, AT3G56370, AT5G01990, AT4G09750, AT2G14730, ETL1, LPLAT2, AT1G79570, GPDHC1, SDN1, AT3G28580, ZCF61, AGL97, AT3G49520, AT1G36040, AT4G10060, AT3G01810, AT2G39630,
FLA15, AT5G05130, AT1G63295, AT1G56620, MMH-1, GRF9, KINESIN-13A, AT1G70160, AT2G16405, ABCB4, VSR6, MSH7, TET5, AT5G10160, AT3G12760, AT4G21020, AT1G06890, SRO2, AT4G17700, AT2G11320, SAD1, AT5G45020, AT1G34320, CRF10, AT1G12070,
AT5G36223, AT4G33960, AT1G27220, AT4G12426, MIR159a, RD20, LARP1a, AT5G16680, SDG37, AT1G44040, AT3G03020, CYP71B28, AT3G06125, AT5G25920, AT1G72870, AT5G62800, ANAC026, AT1G53400, AT2G06220, AT4G14740, BAM2, PRK5, WAK5, TUA1, AT3G53560,
TPR8, AT3G03270, AGL79, AT2G15160, AT3G20730, AT1G43145, AT5G12050, AT3G42806, AT4G10740, SCPL32, AT4G15140, AT2G23780, AT1G70944, AT2G13350, AT3G29270, AT1G36310, GLK2, AT5G49840, RALF23, AT3G29153, AT1G23100, AT4G07666, WIP5, AT3G44705, AT1G72200,
AT1G42440, PUB15, AT4G01960, AT3G03560, EBS1, SPPL2, HMGS, AT4G21213, AT4G03950, AT5G49015, PERK2, AT2G26860, AT5G28400, GUS1, RPN8A, PGY1, AT5G38895, AT2G35260, LFY, AT3G52470, BEH1, AT1G56085, UNE2, AT2G36550, ATSUV3,
AT2G23070, ABCG12, AT2G22600, BCE2, AT5G21222, AT5G38096, AT2G16210, AT2G10050, ACX2, AT4G03420, AT2G07811, PYL7, FEI1, AT1G11050, ARI14, AT3G13800, PDE135, AT4G13030, AT1G60670, AT5G52010, AT1G46552, AT5G38192, AKINBETA1, AT3G17845, AT5G05830,
WRKY7, AT5G35339, AT1G26970, RSH2, AT3G30300, AT3G17100, PME3, AT3G60920, AT5G15790, AT5G47490, AT3G13225, AT1G76630, CAM4, HDH, AT1G19370, AT5G59360, AT3G30240, AT4G28930, AT4G00600, AT5G20225, AT1G52560, AT3G42540, AT5G45790, AT3G22070, AT4G07938,
AT3G04970, PUP4, AT3G27540, AT1G80450, MIR822, AT2G07673, AT4G08035, AT1G08110, AT5G44572, IDD11, AT3G59980, CAD3, AT2G44970, AT5G52552, AGD13, AT3G45160, sks13, AT5G66455, AT3G62200, ABCB17, SLK3, AT2G27402, AT1G20570, AT1G77540, BAG2,
SP1L4, AT3G06160, AT2G20330, RSZ22, AT3G61020, AT5G28935, AT4G08406, CASP5, FMO, NRPE5, AT1G15450, BIM2, AT5G65380, TRFL7, AT1G66480, AT1G50190, AGL28, PSS1, AT3G24700, BCAT-1, FBA5, UNE12, AT3G13275, AT1G24060, AT1G57530,
UMAMIT35, FUT4, AT2G09900, PEX11C, AT1G60480, AT1G62420, AT3G48410, HVA22D, AT3G42791, TET7, AT1G10350, CAM1, AT5G15140, PGL1, AT3G15800, IDA, AT4G25400, NBR1, AT2G10970, GSTU4, AT3G56880, AT1G69480, AT4G34500, AT2G01820, AT3G47070,
AT2G17670, AT5G28630, AT5G23910, MIR779, AT4G30100, AT5G24879, MYB79, AT1G67870, RRP45a, AT1G55960, ECIP1, PP2-A1, BEH3, AT3G28840, AT4G20390, SPA1, NRPD1B, AT4G36032, La2, HDG4, IAA13, HB5, RFR1, AT4G08025, AT3G15040,
AT2G03570, AT4G19530, AT2G32320, OXS2, AT3G55890, AT1G35115, EMB2769, FLA17, AT5G20760, AT2G14045, CVP2, AT2G02061, AT5G37940, AT1G64150, AT2G33160, PUP6, AT4G34760, ATTPPA, AT3G26440, TTN8, AT3G14710, AT1G19010, AT4G16155, AT2G06770, AT5G62950,
AT4G26910, AT5G11350, AT3G58290, AT4G36370, AT2G25920, FBS4, AT5G05350, AT2G42970, AT3G43470, AT3G54880, AT5G39450, AT2G26050, CYP705A9, AT2G11165, HSI2, IPT1, AT3G12850, AT5G09800, AT5G47920, AT4G08230, AT5G06480, AT4G04650, AT3G03510, emb1967, NAK,
CKX1, AT3G04000, AT4G16105, AT4G02660, AT2G26380, AT3G49300, RIP5, TPX2, AT1G36942, AT1G13160, AT1G03720, ftsh4, AT2G45720, AT3G59350, AT2G33090, LON4, AT2G32110, AT5G51410, AT4G20220, AT5G41500, AT1G43940, MSL5, BBX28, AT2G21300, AT4G16090,
AT4G11590, LTP, AT3G13600, AT1G19430, AT4G03923, FAF1, AT1G17285, CRY3, ZAT11, AT3G53490, AT4G02487, AT1G62250, UBC2, AT5G41980, SK32, AT2G08986, AT1G69510, AT3G05270, AT2G27080, AT4G10650, AT4G05018, AT5G56890, MIR395a, VEL2, AT1G69140,
AT2G13450, AT5G07040, CSLG3, AT2G15590, EXL5, AT5G56310, AT4G21880, OFP8, AT1G21560, AT3G06310, AT5G61670, AT1G23150, AT3G22040, LCR41, EMB3011, BMY3, AT4G35510, AT1G62970, AT1G35333, ATBETAFRUCT4, AT1G04380, DET1, AT3G47630, AT3G06962, ECT1,
NDL2, AT1G32337, AT1G10095, AT4G09640, AT1G10980, AT5G28700, AT5G17820, ATG8E, FRO1, AT4G15720, AT4G22650, ATRZ-1A, AT4G15450, AT3G60580, PSK4, AT1G02360, AT1G70420, G3Pp5, AT1G11160, PXY, AT2G16005, AT5G41540, AT4G17565, AT2G26790, AT1G64870,
ASHH1, AT3G04550, WIP3, AT2G41640, AT2G06280, AT1G19540, HGL1, AT3G52690, AT4G37700, TRB3, ESE1, AT3G20350, AT1G51300, NPGR1, XND1, AT5G25800, HB23, RAD51B, GXM3, AT5G45095, TAP38, AT1G76190, AT5G32460, AT5G66930, SIAR1,
SRT1, AT3G18530, CSN5B, HCHIB, ETT, AT3G26490, AT4G34630, AT1G74300, AT5G27700, AT4G24265, AT3G22970, AT2G34730, TPPF, SMT2, BZIP53, AT1G05430, AT2G30160, PCR2, AT3G55760, GSTF4, AT4G10895, ARF3, SETH6, SAP130a, AT1G77750,
AT4G15700, AT2G05920, ABCI9, AT5G60650, CPK13, GulLO6, CLUB, AT3G05050, AT4G28570, AT3G51350, AT3G47965, AT1G30080, AT1G65080, AIRP2, AMI1, RDR2, THO2, CYCT1;2, AT4G02100, AT4G24110, AT1G49250, AT2G26600, AT2G03080, AT3G14430, AT2G31920,
AT1G21160, AT4G37440, AT3G30582, AT5G18720, iqd15, AT3G25290, AT5G04680, AT1G51620, AT4G25320, AT4G39790, MSR1, ZIP10, AT4G37520, AT3G58590, AT3G28925, AT3G57710, AT5G20090, LBD9, TBL39, AT1G13605, SOS3, AT2G33509, ERL2, AT3G12012, PSRP6,
PEX12, ERF2, AT-HF, TIM10, AT5G28535, RGF7, LOL2, emb2734, TT2, AT1G05380, CYP71B38, TBL1, AT2G27730, AT5G06940, AT5G24316, AT1G12960, LNG2, AT3G50380, AT2G25360, AT4G25390, AT3G30843, AT1G72730, AT1G80170, AT3G29180, AT4G28430,
THO7, AGP31, AT1G50820, AT1G07300, AT3G54250, AT5G12420, AT2G24310, AT1G28640, MIR172a, AT5G51930, 5PTASE11, TMN7, AT4G01895, AT3G13980, AT1G10530, ORP2B, AT1G64540, ATOZI1, AT4G37950, AT4G40080, NCBP, VTC5, BGLU10, AT1G64890, AT2G43141,
TAS3, AT5G38285, MYB95, DCL4, AT2G30362, AT1G53350, AT3G15380, PRXCA, AT3G30820, AT2G12340, DUR3, KEA5, AT1G55840, AT5G45760, AT3G42433, AT4G07583, ERF3, AT3G07500, AT1G13940, SCL33, AT2G12770, AT1G02470, AT4G37180, AT3G48390, AT4G32110,
AT5G01110, AT2G38350, AT1G64290, AT2G06080, AT5G23405, DEX1, AMT1;2, AT1G26762, AT3G58550, VPS28-1, SWEET6, AT2G32200, AT1G78110, TPPD, AT4G18520, AT1G12120, AT4G14450, AT1G16640, AT3G11500, UMAMIT14, CP1, AT3G25260, AT2G04047, AT4G06600, AT3G58795,
AT3G30763, MSH4, AT2G10760, AT5G66310, LBD20, AT3G21320, AT2G30960, AT3G25580, EMB2744, SNF7.2, AT1G77260, LCR69, AT3G13062, SE, AT4G06565, MIR167c, AT1G66610, AT4G06692, AT4G08056, AT4G25980, BKI1, AT1G45040, PC1, MIR824, AT3G57680,
AT1G79780, AT3G62120, AT1G08160, AT1G72880, AXR1, AT1G28510, AT1G23910, AT2G01240, AT3G43090, AT5G49152, AT1G20530, AIR12, AT5G64880, NF-YA6, AT2G33205, VAD1, AT5G29550, AT3G24680, AT1G78010, AT1G41870, AT3G62620, AT2G21195, AT5G54148, CPL3, AT4G16235,
AT1G51175, AT3G08762, AT4G12950, AT4G22030, MAN5, AT4G17150, AT3G28600, AT5G46120, AT4G31115, AT1G19340, AT1G44740, AT4G06609, AT2G07740, EMB1467, AT1G61090, WIH1, AT4G01110, FUT13, MCA1, AT5G10278, AT2G39130, MYB102, AT5G05965, AT5G22200, AT4G08650,
PRP40B, ABCA7, SAC3B, AT1G54700, UMAMIT11, TAA1, SPL7, AT3G02910, SCL14, AT5G34854, AT3G54000, SRF7, TEM1, RBL2, AT1G16220, AT5G42677, AT1G66450, AT5G47815, AT4G14661, XERICO, GTA2, AT2G41450, EP3, CAX9, AT4G35240,
TSD2, AT5G57625, AT4G39985, EXPA19, KCS9, CDPK6, AT3G45285, MIR166e, AT1G67240, AT4G17718, ASPG1, AT2G45910, AT1G69400, PETE1, AT2G31800, AT3G44245, EXPA10, LPR2, AT5G54480, OBP1, MAP3KA, AT5G45190, PARG2, AT4G10320, AT1G22767,
AT1G16520, AT2G16220, AGL61, HB22, AT1G26610, AT5G23470, AT1G62210, WRKY22, STR18, AT1G58037, SMO2-1, AT2G02060, AT3G42796, AT2G19630, AT3G28295, SFP1, ECP63, AMT2, ICU2, ACHT3, AT2G25130, AT4G15430, VSR7, emb1138, APT4,
AT4G39780, AT2G18910, AT3G19330, AT1G20405, AT4G00960, AT2G26690, AT1G54840, pde194, LEJ2, AT1G43660, AT4G27700, HEB1, AT5G37872, ARP4, AT4G23440, AT1G09260, AT2G33510, AT3G28770, UBQ14, AT3G29618, AT5G67411, LRL1, TSF, AVP1, CHX27,
AT5G67540, AT3G25450, HAT2, AT2G06950, AT5G35073, AT5G46310, MES5, AT2G07981, AT5G32825, G6PD6, AT5G23840, AT2G05020, AT1G45760, AT4G26040, GASA6, AT4G34540, ICME-LIKE2, AT3G46210, AT1G68350, AT1G57710, DAD2, AT1G61930, AT1G21065, PUB4, emb1379,
SGP2, GAPA-2, MEE5, AT1G05910, ALDH12A1, AT2G18890, AT2G15150, AT4G27020, ARF16, BPC5, AT4G36945, AT3G17250, AT2G15950, AT5G54660, PPL1, AT1G02260, AT1G55830, OVA9, AT1G77682, AT3G30811, AT1G55950, AGL55, RBP1, EXPA24, SEC61 BETA,
AT3G03670, AT1G29025, AT1G63410, AT5G11760, IMB1, AT5G42360, AT4G04745, BARS1, MIA40, AT2G12910, RGD3, AT3G07320, FAF3, AT4G00165, AT5G42210, AT4G24565, AT3G26610, AT1G15045, PGLP2, AT2G35850, PUB26, AT4G03460, TPS04, AT3G05340, MYB48,
PROPEP2, AT1G69825, AT4G25040, SHM7, AT3G32180, RR16, AT1G36940, AT4G31615, AT4G28150, AT1G43120, PP2C52, AT5G10650, AT5G55180, AT1G30550, AT5G65650, AT2G28130, AT2G26720, AT5G66420, AT3G62010, AT3G60340, AT5G62260, AT2G27500, DWA3, AT1G01830, VLN5,
AT4G36460, LEP, AT2G14770, AT1G49090, AT5G28060, OFP5, AT1G77746, AT5G57910, AT4G02030, AT5G32616, AT3G44400, AT2G12408, AT1G76510, LSU4, AT1G23620, AT5G12920, ECT11, AT3G27570, AT5G28894, AT4G02090, GulLO2, AT5G05090, FAS1, AT1G18660, AT3G28320,
AT2G05320, AT5G18180, AT2G07070, MYB11, EMB3108, MNS2, AT5G40920, CK1, MOL1, GYRB1, AT5G50350, AT2G44700, AT5G44320, AT1G20740, SYP52, AT3G49400, AT1G17230, AT1G30350, AT3G05570, AT5G41120, SDR5, AT4G04375, CYP83B1, AT5G38870, FDM4,
AT5G62910, AT3G12910, WNK7, AT4G18260, AT5G62080, AT5G25200, AT1G06690, AT4G04953, AT4G19090, AT2G13420, AT4G35335, AT4G19200, AT1G06960, PDE340, AT1G05950, GSL09, PLL1, AT2G37975, AT2G31440, AT5G56530, DAG1, RAB7B, AT5G14240, AT2G48060, AT1G61240,
KIPK, NAKR3, ZIP8, ST4C, AT1G29820, AT4G17650, MIR2111a, CAD1, AGP20, AT5G41140, ATBRXL2, AT4G27900, AT3G46585, PMT6, FBP7, AT4G08260, AT1G53430, AT1G20760, AT4G24170, SDG14, CYP706A4, AT5G25490, ERF8, LPPbeta, AT3G42255,
AT4G26660, AT5G01350, AT5G64710, AT5G08500, AGL95, HMGB6, MYB3R-3, AT1G23240, DL1D, XTH32, AT2G36220, AT3G06640, FTSH12, AT2G12646, AT3G46910, AILP1, AT3G26450, HOS15, AT5G22600, CYP86A7, GONST1, AT3G52640, AT3G11390, HB-3, AT3G55140,
TBL26, AT1G56242, AT5G61390, SPX2, AT3G33080, RPS17, HAM1, scpl17, AT1G43810, MIR166d, AT3G30834, AT2G07230, GPX2, AT3G18560, RPL18, emb1579, GATA14, AT1G07920, TFL1, ABCF1, AT4G36970, ATMND1, AT5G10630, VPS35B, AT5G01740,
AT3G49720, WAVE2, AT1G48670, AT4G04601, AT3G42690, 4CL8, AT5G63190, TGA7, AT5G47540, AT3G27210, AT3G05980, AT5G64850, AT3G60200, ORC5, AT5G61300, AT4G29360, CNX1, RPT6A, AT2G20100, LOG2, AT1G17790, PLP6, AT5G42050, AT4G08690, AT1G70030,
AT1G66060, AT5G24880, AT1G36980, AT1G10410, AT2G16019, CYP71B3, ATR, ACR9, AT5G64855, AT1G43845, AT5G02760, HIT3, AT4G11910, AT1G33265, AT2G47890, AT4G34880, CLC-D, AT1G22040, AT2G23690, AT5G23240, SBT4.12, AT1G49000, AT2G05294, AT5G55070, RPA2,
AT3G56130, AT1G61000, AT1G65920, AT5G41761, AT5G47928, LRE, MIR394a, AT2G17960, AT2G03100, AT4G18250, ENODL16, AT2G43250, AT2G21905, AT1G62120, AT5G05050, HMG, SDG40, EMB269, AT3G12020, AT2G16810, AT4G09950, AT1G80940, AT3G26990, AT1G61600, AT3G10250,
SCRL2, AT4G25210, IP5PI, AT4G02340, AT3G42420, AT4G09190, AT1G52310, AT4G29550, AT4G19130, PCR11, CYP96A12, AT5G42610, SLAH2, AT1G67325, ABCC4, AT3G48810, AT1G29470, AT1G47370, ARI6, AT1G69450, CYP72A7, AT1G06420, AT5G11242, AT1G54430, AT2G39040,
AAE2, AT2G17920, AT4G38860, DAR2, AT4G30350, PKP-BETA1, YUC1, ABCG5, AT4G36170, AT1G15350, EXO70H4, ZIP7, MIR163, NF-YA8, SCL13, AT5G46200, AT5G14090, AT1G47810, NUDX25, AT3G04860, XTH14, AT3G48195, AT5G33436, AT1G69170, CID12,
AT2G43530, AT2G43770, AT1G02460, ATPK7, AT2G01990, AT5G14495, LAS, MRH2, KCS12, AT1G18030, AT1G16680, CORI3, TFIIB, AT2G30380, AT2G33950, GA3OX1, GLN1;5, AT5G51730, AT5G03600, AT2G18570, AT3G58165, AT4G17960, AT5G03360, AT3G47610, HCS2,
AT1G50330, AT2G25305, AT2G47280, SDP1-LIKE, AAPT2, AT5G28527, GR-RBP3, AT5G14720, AT2G38610, AT1G21000, AT4G09040, NPH3, AT1G50670, AT1G48010, AT1G67800, AT3G59460, AT5G07710, AT4G22810, AT4G28380, AT5G49950, AT5G17000, AT1G48650, AT2G10405, TPR1, AUR2,
ELF3, ATCSLC08, EXT12, SBP3, AT1G14048, AT5G33370, AT2G04750, AT5G04690, AT2G21390, AT3G15530, LOG7, PAL4, BGLU36, AT1G61970, AT2G25970, GRF6, MYB113, AT1G77800, AT1G03687, AT3G58830, AT4G17810, GUT15, AT2G11135, AT3G23960, AT3G62050,
AT2G23142, AT3G18870, AT4G17910, AT3G31425, AT3G27550, AT1G27670, MIR858a, AT5G66860, AT5G27345, AT4G32760, AT3G01710, AT1G44608, GRX480, NRPB3, TRM23, AT5G21105, HTA11, AT3G43359, MIR781a, AT1G11185, POK1, AT3G06610, CCX4, AT5G37520, AT3G51980,
AT2G03110, AT1G14490, CYP71B13, RANGAP2, CGL1, AT1G07747, AT3G50850, AT1G43920, AT4G19045, AT1G15130, AT1G78530, XIC, AT3G28412, sks12, VEL1, ATR2, AT1G04300, ZPR4, AT1G37100, JOSL, AT5G38100, AT2G21380, AT1G27660, AT5G66658, AT2G19050,
AT2G16040, AT1G01390, AT3G44755, UBQ7, AT5G07790, AT4G24910, AT3G55520, AT4G11375, XTH9, AT1G72210, AT3G24675, AT4G22165, AT3G21130, AT3G47130, AT3G59740, AT1G31175, AT3G25719, AT3G10790, AT1G50790, AT5G53990, AT1G27570, AT4G11630, LHT1, RCF3, PIP1;4,
ULP1B, AGP41, SADHU5-2, AT5G45520, AT4G22280, AT3G59640, AT3G25910, AT5G22440, AT1G28306, LCR5, DPMS3, AT3G54630, CB5-C, TBP2, AT3G58640, U2.6, AT5G55840, LON1, EDA1, AT5G45240, AT3G26880, AT2G40004, AT3G07760, AT5G46870, AT1G13930,
TRM30, AT1G51172, SIC, VPS37-1, PID, ZAC, AT5G55780, AT5G51560, AT5G62890, AT3G46570, NPGR2, AT2G17810, PG1, STP1, WRKY42, AT4G15610, PS2, AT5G07170, HAM3, AT5G49680, AT3G63340, AT5G23830, ACBP1, AT1G14820, BAM3,
NRAMP2, PCL1, AT1G66080, AT1G61920, AT5G49700, LAG1, AT5G03495, AT5G05670, AT1G50800, AT5G62350, NRAMP1, AT3G02390, CLPS3, UMAMIT28, AT3G49420, AT2G16900, AT5G44582, LIL3:1, AOS, AtCaN2, AT4G10810, GATA13, PEPC1, CALS1, ROT3,
AT5G65340, PEX11D, AT1G42390, AT3G12965, AT5G37880, CRR41, AT4G22505, AT2G15910, AT4G25315, TBL7, AT3G59240, AT3G44000, AT3G58200, ATCTH, ABCD1, AT5G20700, AT1G77100, AT5G47170, AT5G22550, CSTF77, AT3G21300, eIF6A, AT1G10640, AT4G14530, AT3G44940,
AT2G32295, NAP1;4, NET1B, AT4G34588, ARABIDILLO-2, AT1G33700, AT5G51470, AT4G27840, AT2G23790, AT2G43240, AT5G08390, OPS, AT3G02640, GMII, AT4G12280, AT1G09812, NYE1, AT5G45170, AT1G65850, AT4G08540, AT5G13350, PRA1.B6, GRP3S, AT5G56840, AT3G07690,
AT1G72570, UMAMIT31, AT3G23605, AT4G06536, AT2G31141, AT4G26540, AT5G64220, AT3G09500, AT4G08570, CNI1, PPa4, RXF26, AT4G24820, HUA1, AT3G09930, POP4, NRPB9A, AT1G09195, GLL22, ERO2, BZIP61, AT3G16851, ACT8, AT1G33330, FTA,
COR15A, AT5G18540, AT4G36080, AT4G01671, UGT73B1, AT2G14930, ECT6, AT3G19540, ACHT4, AT4G31880, AGF2, AT5G28672, E1 ALPHA, AT4G22485, AT2G26210, AT5G28463, AT1G53640, AT1G22200, AT3G49980, AT1G57600, EXPB6, AT2G16240, AT3G62560, PERK1, RAB7A,
AT2G25790, AT1G63110, AT3G28810, AT2G22760, CHR11, AT5G56745, AT1G68230, WOX13, AT2G45810, AT5G42655, AT2G31080, IPT5, AT3G43175, AT2G42960, AGL12, SWEET9, AT5G19060, AT2G41760, AT5G34867, AT2G41705, AT4G14820, mtLPD2, AT4G14900, AUG2, AT1G75530,
CA2, AT3G50940, NAC074, AT4G38730, TMT1, AT1G49930, MT1A, AT2G15800, AT3G29738, AT4G12810, AT1G03440, AT4G17486, AT1G58070, AT4G36925, AT1G68500, AT1G62030, PRXQ, PAPP2C, AT3G43550, CIPK15, GT18, AT5G26912, AT5G22070, AT4G07696, PPC4,
RWA1, CYP705A32, AT1G62510, AT5G41380, AT2G09910, WRKY15, BSK10, AT5G40980, AT3G58610, AT5G04380, AT5G61140, AT1G11070, TRFL10, AT1G75394, TEJ, NAC049, AT1G27640, AT3G25670, AT5G18900, AT1G66020, AT1G48970, RPS6, AT1G47900, WRKY66, AT2G39795,
AT2G31990, AT2G07215, ROC5, AT3G51750, AT1G05520, AT5G49320, KRP6, CID4, AT1G05785, AT2G11510, AT5G11840, AT4G35710, UGT73D1, AT2G27930, AT5G57710, AT4G08140, AT4G36560, AT1G27820, AUD1, SHP1, AT3G03880, AT1G68970, TGG3, AT1G75490, AT5G15400,
AT5G25860, AT3G41979, AT3G56340, AT5G54090, AT1G07650, ROC1, AT1G50970, PRE5, AT1G55390, AT4G13800, AT3G16120, AT2G16535, AT1G68400, AT5G03130, AT5G12360, AT4G38980, AT2G33360, GME, AT2G30690, CYP709B3, AT3G43402, AT5G46620, AT2G21690, AT1G76954, FAR8,
AT2G45300, MAPKKK20, AT4G30410, ARF13, SNRK2.2, GAUT2, EMB2771, RABB1a, AT1G73380, AT1G52190, GSNAP, OEP80, AT3G59300, ERF9, GLIP5, AT1G56610, AT2G04500, QC, ULT2, AT3G15720, CYP707A3, SCE1, AT5G17960, AT3G57820, RFC1,
AT2G27775, AT4G20800, AT3G26750, MEE13, AT2G03920, AT2G12780, WRKY69, TRX2, AT4G04000, AT2G06750, AT1G58280, AT5G58450, AT1G47317, AT2G19825, IDL1, AT1G58410, AT1G29041, SCRL23, AT1G29370, SRS, AT5G06560, DPD1, SAC51, NIC3, AT5G47610
